GO term: integrin alphav-beta3 complex
Species: Gallus gallus
Database: Gene Ontology annotations
Description: An integrin complex that comprises one alphav subunit and one beta3 subunit.
Identifier: GO:0034683
Synonyms: alphav-beta3 integrin complex
Parent terms: is a integrin complex
Aspect: cellular component
Evidence codes: IEA electronic annotation

Genes annotated directly (2):
- ITGAV (integrin subunit alpha V): part of, IEA
- ITGB3 (integrin subunit beta 3): part of, IEA
